Organism: Homo sapiens
Source: Harmonizome dataset Kinase Library Serine Threonine Kinome Atlas
Set type: kinase
Association: substrate-kinase associations from high-thorughput phosphoproteomics data
Measurement: protein phosphorylation by PSPA

Genes (100):
- CDK13 (cyclin dependent kinase 13)
- P4HA1 (prolyl 4-hydroxylase subunit alpha 1)
- PPP1R1B (protein phosphatase 1 regulatory inhibitor subunit 1B)
- MICALL1 (MICAL like 1)
- NCF1 (neutrophil cytosolic factor 1)
- EMSY (EMSY transcriptional repressor, BRCA2 interacting)
- HEATR3 (HEAT repeat containing 3)
- TOR4A (torsin family 4 member A)
- WDR81 (WD repeat domain 81)
- MYO3A (myosin IIIA)
- RACGAP1 (Rac GTPase activating protein 1)
- ARHGAP35 (Rho GTPase activating protein 35)
- HEXIM1 (HEXIM P-TEFb complex subunit 1)
- WNK1 (WNK lysine deficient protein kinase 1)
- CDK17 (cyclin dependent kinase 17)
- UBE2O (ubiquitin conjugating enzyme E2 O)
- CDKN1B (cyclin dependent kinase inhibitor 1B)
- CDKN1A (cyclin dependent kinase inhibitor 1A)
- BRCA1 (BRCA1 DNA repair associated)
- USP13 (ubiquitin specific peptidase 13)
- TRA2A (transformer 2 alpha homolog)
- PDE3A (phosphodiesterase 3A)
- MYD88 (MYD88 innate immune signal transduction adaptor)
- SCAF1 (SR-related CTD associated factor 1)
- BAHD1 (bromo adjacent homology domain containing 1)
- TRPS1 (transcriptional repressor GATA binding 1)
- FRMD4B (FERM domain containing 4B)
- PRPF38B (pre-mRNA processing factor 38B)
- PELI1 (pellino E3 ubiquitin protein ligase 1)
- WDR62 (WD repeat domain 62)
- NEBL (nebulette)
- APOBEC3G (apolipoprotein B mRNA editing enzyme catalytic subunit 3G)
- APOBEC3B (apolipoprotein B mRNA editing enzyme catalytic subunit 3B)
- TBC1D30 (TBC1 domain family member 30)
- PRR14L (proline rich 14 like)
- TRPC1 (transient receptor potential cation channel subfamily C member 1)
- SASH1 (SAM and SH3 domain containing 1)
- EXOC3L4 (exocyst complex component 3 like 4)
- PLPP7 (phospholipid phosphatase 7 (inactive))
- MVD (mevalonate diphosphate decarboxylase)
- GOLGA3 (golgin A3)
- SRSF2 (serine and arginine rich splicing factor 2)
- PIGB (phosphatidylinositol glycan anchor biosynthesis class B)
- PIGX (phosphatidylinositol glycan anchor biosynthesis class X)
- ATR (ATR checkpoint kinase)
- LIPE (lipase E, hormone sensitive type)
- DEPDC5 (DEP domain containing 5, GATOR1 subcomplex subunit)
- S1PR1 (sphingosine-1-phosphate receptor 1)
- RPL15 (ribosomal protein L15)
- PIP5K1C (phosphatidylinositol-4-phosphate 5-kinase type 1 gamma)
- PTPN12 (protein tyrosine phosphatase non-receptor type 12)
- HIPK2 (homeodomain interacting protein kinase 2)
- MIDEAS (mitotic deacetylase associated SANT domain protein)
- BRWD3 (bromodomain and WD repeat domain containing 3)
- PRKD1 (protein kinase D1)
- KNL1 (kinetochore scaffold 1)
- AQP2 (aquaporin 2)
- C11orf96 (chromosome 11 open reading frame 96)
- GRK7 (G protein-coupled receptor kinase 7)
- GPR15 (G protein-coupled receptor 15)
- PLCG2 (phospholipase C gamma 2)
- ANKRD33B (ankyrin repeat domain 33B)
- RASGRP1 (RAS guanyl releasing protein 1)
- RASGRP3 (RAS guanyl releasing protein 3)
- LPAR1 (lysophosphatidic acid receptor 1)
- OBSCN (obscurin, cytoskeletal calmodulin and titin-interacting RhoGEF)
- PABIR2 (PABIR family member 2)
- CEP128 (centrosomal protein 128)
- SRSF10 (serine and arginine rich splicing factor 10)
- CDCA2 (cell division cycle associated 2)
- WBP1 (WW domain binding protein 1)
- PHF3 (PHD finger protein 3)
- DSP (desmoplakin)
- CHERP (calcium homeostasis endoplasmic reticulum protein)
- MAP3K11 (mitogen-activated protein kinase kinase kinase 11)
- RARG (retinoic acid receptor gamma)
- SETD1A (SET domain containing 1A, histone lysine methyltransferase)
- EI24 (EI24 autophagy associated transmembrane protein)
- SLX9 (SLX9 ribosome biogenesis factor)
- PPIP5K2 (diphosphoinositol pentakisphosphate kinase 2)
- TWIST1 (twist family bHLH transcription factor 1)
- NUMA1 (nuclear mitotic apparatus protein 1)
- YJU2B (YJU2 splicing factor homolog B)
- ETV1 (ETS variant transcription factor 1)
- ETV5 (ETS variant transcription factor 5)
- DPYSL2 (dihydropyrimidinase like 2)
- GPR174 (G protein-coupled receptor 174)
- ADRA1D (adrenoceptor alpha 1D)
- DGAT1 (diacylglycerol O-acyltransferase 1)
- GABRB3 (gamma-aminobutyric acid type A receptor subunit beta3)
- GRIN1 (glutamate ionotropic receptor NMDA type subunit 1)
- CDR2L (cerebellar degeneration related protein 2 like)
- KCNK9 (potassium two pore domain channel subfamily K member 9)
- KCNK2 (potassium two pore domain channel subfamily K member 2)
- GNA13 (G protein subunit alpha 13)
- KIF4A (kinesin family member 4A)
- IRF2BPL (interferon regulatory factor 2 binding protein like)
- NHS (NHS actin remodeling regulator)
- NCAPH (non-SMC condensin I complex subunit H)
- RASSF1 (Ras association domain family member 1)

Set: SMMLCK
myosin light chain kinase. This gene, a muscle member of the immunoglobulin gene superfamily, encodes myosin light chain kinase which is a calcium/calmodulin dependent enzyme. This kinase phosphorylates myosin regulatory light chains to facilitate myosin interaction with actin filaments to produce contractile activity. This gene encodes both smooth muscle and nonmuscle isoforms. In addition, using a separate promoter in an intron in the 3' region, it encodes telokin, a small protein identical in sequence to the C-terminus of myosin light chain kinase, that is independently expressed in smooth muscle and functions to stabilize unphosphorylated myosin filaments. A pseudogene is located on the p arm of chromosome 3. Four transcript variants that produce four isoforms of the calcium/calmodulin dependent enzyme have been identified as well as two transcripts that produce two isoforms of telokin. Additional variants have been identified but lack full length transcripts. [provided by RefSeq, Jul 2008] (NCBI Entrez Gene Database, 4638)
